Gene list: NUAK1
Organism: Homo sapiens
Source: Harmonizome dataset KEA Substrates of Kinases
Set type: kinase
Association: substrate-kinase associations from low-throughput or high-throughput phosphoproteomics data
Measurement: association by data aggregation
NUAK family, SNF1-like kinase, 1.  (NCBI Entrez Gene Database, 9891)
Link: http://www.ncbi.nlm.nih.gov/gene/9891

Genes (31):
PPP2R2A, VCP, PPP2R1B, BRSK1, SIK1, YWHAZ, LATS1, MARK2, NUAK1, CDC37, PPP2CA, HSP90AA1, SNRK, PRKAB2, PRKAG1, NUAK2, PRKAA1, TP53, MARK4, PRKAB1, SLC25A5, USP9X, CASP6, BRSK2, YWHAE,
HSPA5, HSPA1A, SIK2, MARK3, MARK1, PPP1R12A
